GO term: negative regulation of non-canonical Wnt signaling pathway
Species: Macaca mulatta
Database: Gene Ontology annotations
Description: Any process that stops, prevents, or reduces the frequency, rate or extent of non-canonical Wnt signaling pathway.
Identifier: GO:2000051
Synonyms: negative regulation of beta-catenin-independent Wnt receptor signaling pathway; negative regulation of non-canonical Wnt receptor signaling pathway; negative regulation of non-canonical Wnt receptor signalling pathway; negative regulation of non-canonical Wnt-activated signaling pathway
Parent terms: is a negative regulation of Wnt signaling pathway; is a regulation of non-canonical Wnt signaling pathway
Regulates: negatively regulates non-canonical Wnt signaling pathway
Aspect: biological process
Evidence codes: IBA biological aspect of ancestor; IEA electronic annotation; ISS sequence or structural similarity

Genes annotated directly (4):
- RNF213 (ring finger protein 213): involved in, IBA
- SFRP4 (secreted frizzled related protein 4): involved in, IEA; ISS
- SFRP5 (secreted frizzled related protein 5): involved in, IEA
- ZNRF3 (zinc and ring finger 3): involved in, IEA
